Organism: Homo sapiens
Source: Enrichr library Azimuth 2023
Set type: marker genes of a cell type
Resource: https://azimuth.hubmapconsortium.org/

Genes (9):
RNASE2, RNASE3, MS4A3, ELANE, PRTN3, AZU1, NPW, RETN, CTSG

Gene set: Bone Marrow-L2-Granulocyte Monocyte Progenitor
